GO term: endoplasmic reticulum organization
Species: Candida albicans SC5314
Database: Gene Ontology annotations
Description: A process that is carried out at the cellular level which results in the assembly, arrangement of constituent parts, or disassembly of the endoplasmic reticulum.
Identifier: GO:0007029
Synonyms: endoplasmic reticulum organisation; ER organisation
Parent terms: is a organelle organization; part of endomembrane system organization
Child terms with annotated genes: endoplasmic reticulum membrane fusion (1); protein insertion into ER membrane (6); endoplasmic reticulum inheritance (1); endoplasmic reticulum tubular network organization (5); endoplasmic reticulum membrane organization (6)
Aspect: biological process
Evidence codes: IBA biological aspect of ancestor; IEA electronic annotation

Genes annotated directly (4):
- CAALFM_C503140CA (uncharacterized protein): involved in, IBA
- PGA63 (Pga63p): involved in, IBA
- SEC20 (Sec20p): involved in, IBA
- SMP2 (phosphatidate phosphatase): acts upstream of or within, IEA

Further genes annotated to more specific terms (16):
NAG6, CAALFM_C104200CA, TCB3, CAALFM_C504550WA, CAALFM_C102760WA, CAALFM_C601210WA, ICE2, CAALFM_C502210WA, CAALFM_C702470CA, CAALFM_CR06170WA, CAALFM_C604100WA, CAALFM_C102000WA, CAALFM_C304130WA, CAALFM_C200320WA, CAALFM_C208160CA, TCB1
